Gene-disease associations from all sources, text mining included, DisGeNET
Organism: Homo sapiens
Each line gives the genes, then the name.

AQP3 -> GIL BLOOD GROUP
MYOC, CYP1B1, PAX6, MYOCOS -> GLAUCOMA 1, OPEN ANGLE, A
MYOC, MYOCOS -> GLAUCOMA 1, OPEN ANGLE, A, DIGENIC
FASTKD1, NCK2 -> GLAUCOMA 1, OPEN ANGLE, B
CYP1B1, CYP1B1-AS1 -> GLAUCOMA 1, OPEN ANGLE, D (disorder)
OPTN -> GLAUCOMA 1, OPEN ANGLE, E
ASB10 -> GLAUCOMA 1, OPEN ANGLE, F (disorder)
GLC1M -> GLAUCOMA 1, OPEN ANGLE, M (disorder)
NTF4 -> GLAUCOMA 1, OPEN ANGLE, O
CYP1B1, MYOC, CYP1B1-AS1 -> GLAUCOMA 3, PRIMARY CONGENITAL, A
MYOC -> GLAUCOMA 3, PRIMARY CONGENITAL, A, DIGENIC
TEK -> GLAUCOMA 3, PRIMARY CONGENITAL, E
CYP1B1, LTBP2, TEK, CYP1B1-AS1 -> GLAUCOMA 3, PRIMARY INFANTILE, B
CYP1B1 -> GLAUCOMA, EARLY-ONSET, DIGENIC
OPA1, OPTN -> GLAUCOMA, NORMAL TENSION, SUSCEPTIBILITY TO (finding)
CYP1B1 -> GLAUCOMA, PRIMARY OPEN ANGLE, JUVENILE-ONSET
IDH1 -> GLIOBLASTOMA MULTIFORME, SOMATIC
PTEN -> GLIOMA SUSCEPTIBILITY 2
BRCA2 -> GLIOMA SUSCEPTIBILITY 3
POT1 -> GLIOMA SUSCEPTIBILITY 9
ZNF148 -> GLOBAL DEVELOPMENTAL DELAY, ABSENT OR HYPOPLASTIC CORPUS CALLOSUM, AND DYSMORPHIC FACIES
DICER1 -> GLOBAL DEVELOPMENTAL DELAY, LUNG CYSTS, OVERGROWTH, AND WILMS TUMOR
FN1 -> GLOMERULOPATHY WITH FIBRONECTIN DEPOSITS 2 (disorder)
NNT -> GLUCOCORTICOID DEFICIENCY 4 WITH MINERALOCORTICOID DEFICIENCY
NNT -> GLUCOCORTICOID DEFICIENCY 4 WITH OR WITHOUT MINERALOCORTICOID DEFICIENCY
TXNRD2 -> GLUCOCORTICOID DEFICIENCY 5
NR3C1 -> GLUCOCORTICOID RESISTANCE, CELLULAR
SLC2A1 -> GLUT1 DEFICIENCY SYNDROME 1
SLC2A1 -> GLUT1 DEFICIENCY SYNDROME 1, AUTOSOMAL RECESSIVE
ETFA -> GLUTARIC ACIDEMIA IIA
ETFB -> GLUTARIC ACIDEMIA IIB
ETFDH -> GLUTARIC ACIDEMIA IIC
ETFDH -> GLUTARIC ACIDEMIA IIC, LATE-ONSET
AQP7 -> GLYCEROL QUANTITATIVE TRAIT LOCUS
SLC6A9 -> GLYCINE ENCEPHALOPATHY WITH NORMAL SERUM GLYCINE
PRKAG3 -> GLYCOGEN CONTENT IN SKELETAL MUSCLE, INCREASED
GAA -> GLYCOGEN STORAGE DISEASE II, ADULT FORM
GBE1 -> GLYCOGEN STORAGE DISEASE IV, COMBINED HEPATIC AND MYOPATHIC
GBE1 -> GLYCOGEN STORAGE DISEASE IV, FATAL PERINATAL NEUROMUSCULAR
GBE1 -> GLYCOGEN STORAGE DISEASE IV, NONPROGRESSIVE HEPATIC
